Relations of Homo sapiens DARS1 in curated interaction databases, through Pathway Commons

DARS1 interacts with AAR2 (BioGRID) [PMID 28515276]; AARS1 (BioGRID) [PMID 22939629]; ACO2 (BioGRID) [PMID 27684187]; ACTC1 (BioGRID) [PMID 30890647]; ADSL (BioGRID) [PMID 35831314]; AGR2 (BioGRID) [PMID 30575818]; AHCY (BioGRID) [PMID 35831314]; AIMP1 (IntAct/BioGRID/HPRD) [PMID 12729910, 22863883, 22939629, 26344197, 28514442, 33961781 and 1 more]; AIMP2 (IntAct/BioGRID/HPRD) [PMID 10913161, 12729910, 16189514, 21900206, 22863883, 22939629 and 6 more]; AKT2 (BioGRID) [PMID 35831314]; ANLN (BioGRID) [PMID 31586073]; AP1B1 (BioGRID) [PMID 35831314]; ARMC5 (BioGRID) [PMID 35687106]; ASXL2 (BioGRID) [PMID 36180891]; ASXL3 (BioGRID) [PMID 36180891]; ATG16L1 (BioGRID) [PMID 37689310]; ATP6V1A (BioGRID) [PMID 22939629]; ATP6V1B2 (BioGRID) [PMID 22939629]; ATXN3 (BioGRID) [PMID 30455355]; AXL (IntAct/BioGRID) [PMID 35384245]; BAG2 (IntAct) [PMID 18457437]; BAG5 (BioGRID) [PMID 32850835]; BAP1 (BioGRID) [PMID 35446349]; BET1 (IntAct/BioGRID) [PMID 29568061]; BGLT3 (BioGRID) [PMID 32347575].
DARS1 interacts with BIRC3 (BioGRID) [PMID 30948266]; BRCA1 (BioGRID) [PMID 26831064]; CAD (BioGRID) [PMID 26344197]; CANX (BioGRID) [PMID 26344197]; CAPN1 (BioGRID) [PMID 35831314]; CAPRIN1 (BioGRID) [PMID 35271311]; CAPZB (BioGRID) [PMID 35271311]; CCDC8 (BioGRID) [PMID 24711643]; CCNF (BioGRID) [PMID 36114006]; CFTR (IntAct/BioGRID) [PMID 26618866, 29924966, 36012204]; CHEK2 (IntAct/BioGRID) [PMID 34591612]; CHMP2A (BioGRID) [PMID 35831314]; CHMP4C (BioGRID) [PMID 31586073]; CIAPIN1 (BioGRID) [PMID 26344197]; CIT (BioGRID) [PMID 31586073]; CLEC4D (BioGRID) [PMID 34709727]; CLU (IntAct) [PMID 31413325]; COLGALT1 (BioGRID) [PMID 35831314]; COMTD1 (IntAct/BioGRID) [PMID 26186194, 28514442]; COP1 (BioGRID) [PMID 37689310]; COQ2 (IntAct/BioGRID) [PMID 29128334]; CRY1 (BioGRID) [PMID 25756610]; CRY2 (BioGRID) [PMID 25756610]; CSE1L (BioGRID) [PMID 22939629]; CTNNB1 (BioGRID) [PMID 27684187].
DARS1 interacts with CTSL (BioGRID) [PMID 34709727]; CUL1 (IntAct/BioGRID) [PMID 21145461]; CUL3 (IntAct/BioGRID) [PMID 21145461, 35563538, 35831314]; CUL4A (BioGRID) [PMID 30945288]; CUL5 (IntAct/BioGRID) [PMID 21145461, 35831314]; CUL7 (BioGRID) [PMID 24711643]; CYLD (BioGRID) [PMID 27591049]; DDRGK1 (BioGRID) [PMID 32807901]; DLD (IntAct/BioGRID) [PMID 29128334, 35831314]; DLST (IntAct/BioGRID) [PMID 29128334]; DNM1L (IntAct/BioGRID) [PMID 29128334, 35831314]; DOT1L (BioGRID) [PMID 35850772]; DPYSL2 (BioGRID) [PMID 35831314]; DRG1 (BioGRID) [PMID 35271311]; DSCR9 (IntAct) [PMID 35914814]; E2F1 (BIND) [PMID 12808131]; EEF1A1 (BioGRID/HPRD) [PMID 7806521]; EEF1D (BIND/HPRD) [PMID 11829477]; EEF1E1 (BioGRID/HPRD) [PMID 12729910, 22863883, 22939629, 26344197, 35831314]; EFTUD2 (BioGRID) [PMID 28515276]; EGFR (BioGRID) [PMID 23956138]; EIF2S1 (BioGRID) [PMID 22863883]; EMC8 (BioGRID) [PMID 35271311]; EMC9 (BioGRID) [PMID 35271311]; EPB41L2 (BioGRID) [PMID 35831314].
DARS1 interacts with EPRS1 (BioGRID/HPRD) [PMID 10913161, 12729910, 22939629, 26344197, 35831314]; ERCC6 (BioGRID) [PMID 31722399]; ESR1 (IntAct/BioGRID) [PMID 20348541, 25604459]; EZH2 (BioGRID) [PMID 36517590]; FBXO25 (BioGRID) [PMID 20473970]; FBXO6 (BioGRID) [PMID 22268729]; FBXW7 (BioGRID) [PMID 33658012]; FGD5 (BioGRID) [PMID 33762435]; FGF11 (BioGRID) [PMID 28027390]; FLT4 (IntAct/BioGRID) [PMID 35384245]; FN1 (BioGRID) [PMID 19738201]; FOXB1 (IntAct/BioGRID) [PMID 25609649]; FOXI2 (IntAct/BioGRID) [PMID 25609649]; FOXM1 (IntAct/BioGRID) [PMID 25609649]; FZR1 (BioGRID) [PMID 33306668]; G6PD (BioGRID) [PMID 35831314]; GARS1 (BioGRID/HPRD) [PMID 11829477, 22939629, 35831314]; GFPT1 (BioGRID) [PMID 26344197]; GLI1 (BioGRID) [PMID 31462707]; GNB2 (BioGRID) [PMID 37689310]; GRB2 (IntAct/BioGRID) [PMID 17474147, 19380743]; HDAC5 (BioGRID) [PMID 21081666]; HEXIM1 (BioGRID) [PMID 29845934]; HMGCS1 (BioGRID) [PMID 22939629]; HNRNPA3 (BioGRID) [PMID 35831314].
DARS1 interacts with HNRNPH1 (BioGRID) [PMID 35831314]; HNRNPM (BioGRID) [PMID 35831314]; HOXB1 (BIND) [PMID 11829477]; HSD17B10 (IntAct/BioGRID) [PMID 29128334]; HSP90AA1 (IntAct/HPRD) [PMID 10913161]; HSP90AB1 (BioGRID) [PMID 35831314]; HSPA8 (IntAct/BioGRID) [PMID 29568061, 32687490]; IARS1 (BioGRID/HPRD) [PMID 12729910, 22863883, 22939629, 26344197, 33961781, 35831314 and 1 more]; IDH3B (BioGRID) [PMID 35831314]; ISG15 (BioGRID) [PMID 33024031]; ITFG1 (BioGRID) [PMID 25437307]; ITGA4 (BioGRID) [PMID 22623428]; JUN (IntAct/BioGRID) [PMID 25609649]; KARS1 (IntAct/BioGRID/HPRD) [PMID 11829477, 12729910, 22939629, 26344197, 28514442, 33961781 and 1 more]; KAT6A (BioGRID) [PMID 36180891]; KCTD9 (BioGRID) [PMID 36055981]; KIF14 (BioGRID) [PMID 31586073]; KRAS (BioGRID) [PMID 27684187]; KRT18 (BioGRID) [PMID 35831314]; L1TD1 (IntAct) [PMID 25702638]; LARP7 (BioGRID) [PMID 29845934]; LARS1 (IntAct/BioGRID/HPRD) [PMID 10913161, 12729910, 22939629, 26344197, 27684187, 28514442 and 2 more]; LENG1 (BioGRID) [PMID 26472760]; LGALS9 (BioGRID) [PMID 31995728]; LPP (BioGRID) [PMID 35831314].
DARS1 interacts with LRRK2 (IntAct) [PMID 31046837]; MAP1B (BioGRID) [PMID 35777956]; MAP1LC3A (IntAct) [PMID 20562859]; MAP3K7 (IntAct) [PMID 14743216]; MARS1 (BioGRID/HPRD) [PMID 10913161, 12729910, 22863883, 22939629, 26344197, 35831314]; MAT2B (BioGRID) [PMID 35831314]; MAX (BIND) [PMID 12808131]; MCM2 (BioGRID) [PMID 25963833]; MEN1 (BioGRID) [PMID 35850772]; MIR1-1 (BioGRID) [PMID 28431233]; MIR1-2 (BioGRID) [PMID 28431233]; MIR106A (BioGRID) [PMID 28431233]; MIR106B (BioGRID) [PMID 28431233]; MIR107 (BioGRID) [PMID 28431233]; MIR10B (BioGRID) [PMID 28431233]; MIR122 (BioGRID) [PMID 28431233]; MIR128-1 (BioGRID) [PMID 28431233]; MIR128-2 (BioGRID) [PMID 28431233]; MIR138-1 (BioGRID) [PMID 28431233]; MIR138-2 (BioGRID) [PMID 28431233]; MIR140 (BioGRID) [PMID 28431233]; MIR141 (BioGRID) [PMID 28431233]; MIR143 (BioGRID) [PMID 28431233]; MIR145 (BioGRID) [PMID 28431233]; MIR155 (BioGRID) [PMID 28431233].
DARS1 interacts with MIR15A (BioGRID) [PMID 28431233]; MIR15B (BioGRID) [PMID 28431233]; MIR16-1 (BioGRID) [PMID 28431233]; MIR16-2 (BioGRID) [PMID 28431233]; MIR17 (BioGRID) [PMID 28431233]; MIR18A (BioGRID) [PMID 28431233]; MIR18B (BioGRID) [PMID 28431233]; MIR199A1 (BioGRID) [PMID 28431233]; MIR199A2 (BioGRID) [PMID 28431233]; MIR19A (BioGRID) [PMID 28431233]; MIR19B1 (BioGRID) [PMID 28431233]; MIR19B2 (BioGRID) [PMID 28431233]; MIR200A (BioGRID) [PMID 28431233]; MIR200B (BioGRID) [PMID 28431233]; MIR200C (BioGRID) [PMID 28431233]; MIR205 (BioGRID) [PMID 28431233]; MIR206 (BioGRID) [PMID 28431233]; MIR20A (BioGRID) [PMID 28431233]; MIR20B (BioGRID) [PMID 28431233]; MIR21 (BioGRID) [PMID 28431233]; MIR214 (BioGRID) [PMID 28431233]; MIR221 (BioGRID) [PMID 28431233]; MIR222 (BioGRID) [PMID 28431233]; MIR25 (BioGRID) [PMID 28431233]; MIR29A (BioGRID) [PMID 28431233].
DARS1 interacts with MIR29B1 (BioGRID) [PMID 28431233]; MIR29B2 (BioGRID) [PMID 28431233]; MIR29C (BioGRID) [PMID 28431233]; MIR31 (BioGRID) [PMID 28431233]; MIR34A (BioGRID) [PMID 28431233]; MIR34B (BioGRID) [PMID 28431233]; MIR34C (BioGRID) [PMID 28431233]; MIR363 (BioGRID) [PMID 28431233]; MIR429 (BioGRID) [PMID 28431233]; MIR451A (BioGRID) [PMID 28431233]; MIR7-2 (BioGRID) [PMID 28431233]; MIR7-3 (BioGRID) [PMID 28431233]; MIR9-1 (BioGRID) [PMID 28431233]; MIR9-2 (BioGRID) [PMID 28431233]; MIR9-3 (BioGRID) [PMID 28431233]; MIR92A1 (BioGRID) [PMID 28431233]; MIR92A2 (BioGRID) [PMID 28431233]; MIR93 (BioGRID) [PMID 28431233]; MIR98 (BioGRID) [PMID 28431233]; MIRLET7A1 (BioGRID) [PMID 28431233]; MIRLET7A2 (BioGRID) [PMID 28431233]; MIRLET7A3 (BioGRID) [PMID 28431233]; MIRLET7B (BioGRID) [PMID 28431233]; MIRLET7C (BioGRID) [PMID 28431233]; MIRLET7D (BioGRID) [PMID 28431233].
DARS1 interacts with MIRLET7E (BioGRID) [PMID 28431233]; MIRLET7F1 (BioGRID) [PMID 28431233]; MIRLET7F2 (BioGRID) [PMID 28431233]; MIRLET7G (BioGRID) [PMID 28431233]; MIRLET7I (BioGRID) [PMID 28431233]; MKRN1 (BioGRID) [PMID 32460013]; MOB3C (BioGRID) [PMID 37536630]; MSN (BioGRID) [PMID 35831314]; MYC (BioGRID) [PMID 29467282]; NAA40 (BioGRID) [PMID 33916271]; NCAPH (BioGRID) [PMID 35271311]; NDN (IntAct/BioGRID) [PMID 32529326]; NDRG1 (IntAct/BioGRID) [PMID 17220478]; NF2 (BioGRID) [PMID 26549023]; NFX1 (BioGRID) [PMID 31059266]; NR2C2 (BioGRID) [PMID 30463901]; NTRK1 (BioGRID) [PMID 25921289]; NUDC (BioGRID) [PMID 35831314]; OTUD6A (BioGRID) [PMID 26344197]; PCBP1 (BioGRID) [PMID 35102251]; PCDH7 (BioGRID) [PMID 36762613]; PFDN5 (BioGRID) [PMID 22939629]; PHB1 (BioGRID) [PMID 27025967]; PIK3R1 (IntAct) [PMID 17474147]; PIK3R3 (IntAct/BioGRID) [PMID 21900206].
DARS1 interacts with PKN2 (IntAct/BioGRID) [PMID 26496610]; PLEKHA4 (BioGRID) [PMID 31091453]; PPP1CA (IntAct) [PMID 25593058]; PRKCD (BioGRID) [PMID 35831314]; PRKN (BioGRID) [PMID 32929329, 35256949, 35509820]; PRMT1 (BioGRID) [PMID 34728620]; PRPF8 (BioGRID) [PMID 28515276]; PRRC2C (BioGRID) [PMID 35831314]; PSMA5 (BioGRID) [PMID 22863883]; PSMD14 (BioGRID) [PMID 30745168]; PTPN6 (BioGRID) [PMID 26344197]; QARS1 (IntAct/BioGRID/HPRD) [PMID 10913161, 12729910, 22863883, 22939629, 26344197, 28514442 and 2 more]; RACK1 (BioGRID) [PMID 35271311]; RAD18 (BioGRID) [PMID 27377895]; RAF1 (BioGRID) [PMID 36244648]; RARS1 (IntAct/BioGRID/HPRD) [PMID 10913161, 12729910, 22939629, 26344197, 28514442, 33961781 and 1 more]; RBM8A (BioGRID) [PMID 35271311]; RBMX (HPRD) [PMID 10913161]; RECQL4 (BioGRID) [PMID 29229926]; RIOK1 (BioGRID) [PMID 21081503]; RMC1 (IntAct/BioGRID) [PMID 22939629, 33144569]; RNF113A (BioGRID) [PMID 35819319]; RPA2 (BioGRID) [PMID 26344197]; RPL13 (BioGRID) [PMID 22863883]; RPL15 (BioGRID) [PMID 22863883].
DARS1 interacts with RPL19 (BioGRID) [PMID 35271311]; RPL21 (BioGRID) [PMID 22863883]; RPL23A (BioGRID) [PMID 22863883]; RPL26 (BioGRID) [PMID 22863883]; RPL27A (BioGRID) [PMID 22863883]; RPL3 (BioGRID) [PMID 22863883]; RPL36 (BioGRID) [PMID 22863883]; RPL4 (BioGRID) [PMID 35271311]; RPL7A (BioGRID) [PMID 22863883]; RPLP0 (BioGRID) [PMID 22863883]; RPS16 (BioGRID) [PMID 35271311]; RYBP (IntAct) [PMID 34316702]; SDCBP (IntAct/BioGRID) [PMID 26186194, 28514442, 33961781]; SDCCAG8 (IntAct) [PMID 27224062]; SDHA (IntAct/BioGRID) [PMID 29128334]; SEC13 (BioGRID) [PMID 35831314]; SNAI1 (BioGRID) [PMID 29331416]; SNCA (IntAct/BioGRID) [PMID 31980649]; SOD1 (IntAct/BioGRID) [PMID 29128334]; SOX2 (BioGRID) [PMID 34732716]; SPRTN (BioGRID) [PMID 23254330, 33567341]; SRP68 (BioGRID) [PMID 35271311]; SRP72 (BioGRID) [PMID 35271311]; STAU1 (BioGRID) [PMID 23125841, 30948266, 36232890]; STIP1 (BioGRID) [PMID 33239621].
DARS1 interacts with SUGT1 (BioGRID) [PMID 35831314]; SUMO2 (BioGRID) [PMID 32786267]; SWSAP1 (IntAct) [PMID 31665741]; SYNCRIP (BioGRID) [PMID 35831314]; TAF1 (BIND) [PMID 12808131]; TAL1 (IntAct/BioGRID) [PMID 35140242]; TIAM1 (BioGRID) [PMID 26344197]; TLE2 (BioGRID) [PMID 37689310]; TLN1 (BioGRID) [PMID 22939629]; TMPO (BioGRID) [PMID 28902428]; TMPRSS11B (BioGRID) [PMID 34709727]; TNFRSF10D (IntAct) [PMID 17353931]; TOP3B (BioGRID) [PMID 34709727]; TRIM28 (BioGRID) [PMID 29955894]; TRIM31 (BioGRID) [PMID 34650049]; TRIM37 (BioGRID) [PMID 33194618]; TRIM50 (BioGRID) [PMID 28431233]; TRIM67 (BioGRID) [PMID 36215168]; TRMT1 (BioGRID) [PMID 22939629]; U2AF2 (BioGRID) [PMID 26641092]; UBC (BioGRID) [PMID 16196087]; UBE2M (BioGRID) [PMID 28581483]; UCHL3 (BioGRID) [PMID 30559450]; UFL1 (BioGRID) [PMID 32807901]; USP14 (BioGRID) [PMID 30425250].
DARS1 interacts with USP7 (BioGRID) [PMID 25925205]; VAT1 (BioGRID) [PMID 35831314]; VBP1 (BioGRID) [PMID 22939629]; VCAM1 (IntAct/BioGRID) [PMID 19738201, 22623428]; VDAC1 (IntAct/BioGRID) [PMID 29128334]; VIRMA (BioGRID) [PMID 29507755]; VTA1 (BioGRID) [PMID 26344197]; WARS1 (BioGRID) [PMID 35831314]; WDR5 (BioGRID) [PMID 33022573]; WWP2 (BioGRID) [PMID 31048545]; XPNPEP1 (BioGRID) [PMID 22939629, 26344197]; XPO1 (BioGRID) [PMID 35831314]; ZC3H18 (BioGRID) [PMID 29298432]; ZDHHC5 (IntAct) [PMID 31402609]; ZNF598 (BioGRID) [PMID 26344197, 28685749]; ZRANB1 (BioGRID) [PMID 35944360].
DARS1 is in a complex with AIMP1 (IntAct/CORUM) [PMID 14681455, 16169847, 19131329, 32644155]; AIMP2 (IntAct/CORUM) [PMID 14681455, 16169847, 19131329, 32644155]; EEF1E1 (IntAct/CORUM) [PMID 14681455, 16169847, 19131329, 32644155]; EPRS1 (IntAct/CORUM) [PMID 14681455, 16169847, 19131329, 32644155]; IARS1 (IntAct/CORUM) [PMID 14681455, 16169847, 19131329, 32644155]; KARS1 (IntAct/CORUM) [PMID 14681455, 16169847, 19131329, 32644155]; LARS1 (IntAct/CORUM) [PMID 14681455, 16169847, 19131329, 32644155]; MARS1 (IntAct/CORUM) [PMID 14681455, 16169847, 19131329, 32644155]; QARS1 (IntAct/CORUM) [PMID 14681455, 16169847, 19131329, 32644155]; RARS1 (IntAct/CORUM) [PMID 14681455, 16169847, 19131329, 32644155].